Cell type: Glycolysis, Cardiomyocytes
Species: Homo sapiens
Database: singleCellBase
Papers: Defining Human cardiac transcription factor hierarchies using integrated single-cell heterogeneity analysis
Tissue: Cardiomyocytes

Markers, PMID 30464173 (5):
ENO1, GPI, HK1, HK2, PFKP
